# LONP1

Organism: Homo sapiens
Source: miEAA, miRTarBase mature

microRNAs (3):
- hsa-miR-16-5p
- hsa-miR-20a-3p
- hsa-miR-26b-5p
